# NOTO (notochord homeobox)

Organism: Homo sapiens
Source: ChEA3 tissue library, muscle
Content: genes co-expressed with the factor in samples of this tissue

Co-expressed genes (300):
BTF3P12, RP11-295P9.2, AC010412.1, AC022405.1, TPT1P10, ST13P13, UBE3AP2, INSL3, RP4-764D2.1, RPL5P23, TNPO1P1, RPL10AP1, RP11-467H10.1, HSPA8P14, RP11-744H18.1, RPSAP6, AC017035.2, SPATA31A7, HERC2P10, HSP90AB4P, EIF4BP5, RPSAP21, SDR16C6P, SLC25A3P2, RP11-133N21.7,
TPM3P6, DBIL5P2, TPT1P14, GAPDHP76, RP11-438L7.3, RP11-280O24.3, AC027612.3, TPT1P5, HSPD1P16, NPM1P37, TNPO1P2, GRAMD4P7, HADHAP1, HMGB1P11, GTF2IP5, EEF1B2P4, HNRNPA1P53, RP11-643G16.4, RP11-328C8.2, TFF2, NPM1P25, RPSAP47, TPT1P12, RP11-379K17.5, RPL24P7,
CTD-2270N23.1, RP11-439L8.2, RPL5P30, CTC-543D15.1, ATP5F1AP2, TPT1P4, CFHR3, SKP1P1, RP11-346M5.1, CCT8P1, EEF1GP3, IPO8P1, AC064850.4, RP11-577H5.1, HMGB1P3, RPL7AP60, GAPDHP70, EEF1A1P30, AP000687.1, AC139143.2, OR4F13P, EEF1B2P7, ATP5F1AP3, HNRNPLP2, YWHAEP5,
TPM4P1, NPM1P27, CH17-260O16.1, AC026248.1, HNRNPA1P14, HMGB1P14, RP11-281O15.7, GAPDHP61, SEC14L1P1, ATP5PDP4, PARP1P1, RP11-64K7.1, ST13P5, HSPB9, EEF1B2P1, GAPDHP73, GAPDHP25, RPS4XP1, RPS4XP14, SUCLA2P1, GAPDHP74, RP11-927P21.5, RPL5P4, AC105339.1, RPL5P24,
CYP21A2, SERBP1P5, RP11-216N14.7, RPL23AP18, ATP1B1P1, FFAR1, RP5-875O13.6, EIF4A2P3, GAPDHP65, HSP90B2P, RPL7P52, EIF3EP1, RP4-682C21.2, GOT2P2, RP11-278C7.1, TPI1P3, ZNF157, HMGB1P31, RP11-1348G14.1, PRDX3P1, YBX1P10, BMS1P8, RP11-294O2.1, GAPDHP72, CH17-12M21.1,
SPATA31C1, HSPA9P1, GOT2P3, PADI1, RP11-507E23.1, HNRNPA1P35, VWFP1, RPL6P29, ACTG1P21, AF111168.1, BNIP3P37, UBBP2, RPL9P31, NBPF2P, RP11-75L1.2, RP11-516A11.1, BMS1P15, NDUFA9P1, RPL23AP48, FTH1P7, RPSAP14, AL023875.1, RP11-144C15.2, HNRNPKP1, ALDOAP2,
RPL7AP30, ABCC11, RP11-480I12.9, HNRNPA1P16, PMCHL1, NDE1P2, NPM1P29, RPL5P29, RPS7P11, HNRNPA1P50, PRLHR, RP13-104F24.3, ST13P15, SERBP1P6, HMGB1P8, AKR1D1, RP11-275F13.3, RPL10AP6, RP11-259P15.3, RP11-33O4.2, RPL23AP58, RPL23AP32, CTA-351J1.1, RP11-228M15.1, RP11-364B6.2,
EEF1B2P3, CCDC27, AC000089.3, CAP2P1, RP11-1H15.1, ECT2L, HSPA8P4, ALDOAP1, PEAK3, TBX6, RPL7P7, ADAM3A, ZNF90P3, RPL7P11, RPL10L, RPL19P20, NPIPA3, RP11-553P9.1, MKRN9P, ACTG1P12, RP11-767N6.2, RP11-326A19.5, RPS7P7, RP11-297L17.6, HSPA8P1,
AC019181.3, NPM1P26, ACTG1P14, RP11-52B19.10, RP1-145M24.1, RPL4P6, TMEM78, ZNF257, CYCSP45, AC017081.1, AC017081.3, UGT2B15, RP4-814D15.2, EEF1GP5, AC010240.2, RPL23AP64, DLEC1, ADGRE4P, GAPDHP69, BMS1P10, NBPF7P, HSPD1P1, RPS14P8, EEF1A1P25, RPL21P135,
RP11-378G13.2, HMGB1P39, RP11-618N24.1, FTH1P8, EEF1A1P32, OBSCN-AS1, PSMC1P2, CIBAR1P2, CTD-2561J22.2, HSPA8P9, TPT1P9, AC009245.3, RP11-146N23.1, RP11-570L14.1, GPR26, RPSAP36, EEF1A1P14, RPL13AP3, GAPDHP46, AC111200.2, HSPA8P8, GGNBP1, RPL7P23, LA16C-3G11.7, AC004985.12,
KCNAB3, FTH1P16, RGPD3, TPI1P1, EEF1A1P19, RPSAP18, HSPA8P5, XKR5, TMSB4Y, MYL10, CTD-2010I16.1, HNRNPA1L2, SMG1P6, CTB-52I2.4, KLK10, RP11-299L17.1, RPL4P5, AC109486.1, CASP16P, RPL13AP6, GTF2IRD2P1, RP11-345J13.1, HSP90AA6P, ANKRD62, ERICH3,
AP006285.1, AP006285.2, STMND1, ANKRD19P, RP11-343H5.4, FTH1P4, RPS11P5, ACTG1P10, NPIPB6, PRAM1, PSMD4P1, HNRNPA1P70, GAPDHP60, RP11-583F2.1, RINL, TERB1, COX6B2, NPIPA5, DIRAS2, SLAMF6, RPL5P9, ZNF876P, AARD, EEF1A1P8, PRR19
